GO term: intrinsic apoptotic signaling pathway by p53 class mediator
Species: Canis lupus familiaris
Database: Gene Ontology annotations
Description: The series of molecular signals in which an intracellular signal is conveyed to trigger the apoptotic death of a cell. The pathway is induced by the cell cycle regulator phosphoprotein p53, or an equivalent protein, and ends when the execution phase of apoptosis is triggered.
Identifier: GO:0072332
Synonyms: intrinsic apoptotic signaling pathway by signal transduction by p53 class mediator
Parent terms: is a signal transduction by p53 class mediator; is a intrinsic apoptotic signaling pathway
Child terms with annotated genes: intrinsic apoptotic signaling pathway in response to DNA damage by p53 class mediator (12)
Aspect: biological process
Evidence codes: IBA biological aspect of ancestor; IEA electronic annotation

Genes annotated directly (1):
- TP53BP2 (tumor protein p53 binding protein 2): involved in, IBA; IEA

Genes annotated directly: involved in, IEA (11):
FHIT, PPP1R13B, PMAIP1, PYCARD, MYBBP1A, STK11, DDX5, RRP8, POU4F1, PDK2, JMY

Further genes annotated to more specific terms (11):
CDIP1 TP53 EP300 PHLDA3 DYRK2 TP63 BAG6 HIPK1 HIPK2 TMEM109 AEN
